Organism: Drosophila melanogaster
Source: Gene Ontology annotations
Aspect: biological process
Evidence codes: IEA electronic annotation; IGI genetic interaction; IMP mutant phenotype; TAS traceable author statement

Genes annotated directly (49):
- betaTub85D (beta-Tubulin at 85D): involved in, IGI with if PMID:19253394; IGI with mew PMID:19253394; IMP PMID:19253394
- bin (biniou): involved in, IMP PMID:16171793
- Btk (Bruton tyrosine kinase): involved in, IMP PMID:16000381
- crb (crumbs): involved in, IMP PMID:12526813; IMP PMID:28263180; IEA
- Csk (C-terminal Src kinase): involved in, IEA
- dia (diaphanous): involved in, IMP PMID:28263180
- dnt (doughnut on 2): involved in, IMP PMID:17507403; IEA
- drl (derailed): involved in, IMP PMID:17507403; IEA
- Drl-2 (Derailed 2): involved in, IMP PMID:17507403
- dsh (dishevelled): involved in, IMP PMID:17507403
- eya (eyes absent): involved in, IMP PMID:16171793
- eyg (eyegone): involved in, TAS PMID:11598957
- fkh (fork head): involved in, IMP PMID:10976053
- fz (frizzled): involved in, IMP PMID:17507403
- fz2 (frizzled 2): involved in, IMP PMID:17507403
- gsb (gooseberry): involved in, IMP PMID:16171793
- Gyc76C (Guanylyl cyclase at 76C): involved in, IGI with LanB2 PMID:23862019; IMP PMID:23862019
- hkb (huckebein): involved in, IGI with hry PMID:12526813; IMP PMID:12526813
- hry (hairy): involved in, IGI with hkb PMID:12526813; IMP PMID:12526813
- if (inflated): involved in, IGI with betaTub85D PMID:19253394
- jeb (jelly belly): involved in, IMP PMID:16171793
- LanB2 (Laminin B2): involved in, IGI with Gyc76C PMID:23862019; IMP PMID:23862019
- lolal (lola like): involved in, IMP PMID:18585700
- mew (multiple edematous wings): involved in, IGI with betaTub85D PMID:19253394
- Mtl (Mig-2-like): involved in, IMP PMID:16412417
- pan (pangolin): involved in, IMP PMID:17507403; IEA
- PH4alphaSG1 (prolyl-4-hydroxylase-alpha SG1): involved in, IMP PMID:16914497
- PH4alphaSG2 (prolyl-4-hydroxylase-alpha SG2): involved in, IMP PMID:16914497
- Pvf1 (PDGF- and VEGF-related factor 1): involved in, IMP PMID:17462868
- Pvf2 (PDGF- and VEGF-related factor 2): involved in, IMP PMID:17462868
- Pvr (PDGF- and VEGF-receptor related): involved in, IMP PMID:17462868
- Rac1 (Rac1): involved in, IMP PMID:16412417; IEA
- Rac2 (Rac2): involved in, IGI with Rac1 PMID:16412417; IEA
- raw (raw): involved in, IMP PMID:9806782
- Rho1 (Rho1): involved in, IMP PMID:18585373
- rib (ribbon): involved in, IMP PMID:18585700; IMP PMID:9286684; IMP PMID:9806782
- Ser (Serrate): involved in, IMP PMID:12798300; IEA
- shg (shotgun): involved in, IGI with Rac1 PMID:16412417
- shi (shibire): involved in, IMP PMID:16412417
- sigmar (salivary glands marred): involved in, IMP PMID:25836674
- Src42A (Src oncogene at 42A): involved in, IMP PMID:17507403; IEA
- Src64B (Src oncogene at 64B): involved in, IMP PMID:17507403; IEA
- srp (serpent): involved in, IMP PMID:16171793
- tin (tinman): involved in, IMP PMID:16171793
- trh (trachealess): involved in, IMP PMID:12798300
- twi (twist): involved in, IMP PMID:16171793
- Wnt4 (Wnt oncogene analog 4): involved in, IMP PMID:17507403
- Wnt5 (Wnt oncogene analog 5): involved in, IMP PMID:17507403
- zip (zipper): involved in, IMP PMID:9806782

Further genes annotated to more specific terms (22):
- Fhos (Formin homology 2 domain containing)
- l(2)gl (lethal (2) giant larvae)
- Drice (Death related ICE-like caspase)
- deltaCOP (Coat Protein (coatomer) delta)
- egl (egalitarian)
- chic (chickadee)
- br (broad)
- trn (tartan)
- Dronc (Death regulator Nedd2-like caspase)
- gammaCOP (Coat Protein (coatomer) gamma)
- BthD (BthD selenoprotein)
- Dif (Dorsal-related immunity factor)
- drosha (drosha)
- MED24 (Mediator complex subunit 24)
- caps (capricious)
- Mdh2 (Malate dehydrogenase 2)
- rho (rhomboid)
- Dark (Death-associated APAF1-related killer)
- AdamTS-A (ADAM metallopeptidase with thrombospondin type 1 motif A)
- btsz (bitesize)
- fog (folded gastrulation)
- Strica (Ser/Thr-rich caspase)

GO term: salivary gland morphogenesis
The process in which the anatomical structures of the salivary gland are generated and organized.
Identifier: GO:0007435
Parent terms: is a gland morphogenesis; part of salivary gland development
Child terms with annotated genes: larval salivary gland morphogenesis (11); salivary gland histolysis (11); salivary gland cavitation (1)
